fatty acid homeostasis
Homo sapiens, miEAA, miRPathDB GO Biological process mature

microRNAs (2):
- hsa-miR-200c-3p
- hsa-miR-199a-5p
